RELB (RELB proto-oncogene, NF-kB subunit)
Homo sapiens, TFLink, small-scale evidence

Targets (10):
- ABCB1 (ATP binding cassette subfamily B member 1): chromatin immunoprecipitation assay, inferred by curator [GTRD, TFactS_via_DoRothea]; PMID 22761861, 27924024, 12527911
- CCL19 (C-C motif chemokine ligand 19): chromatin immunoprecipitation assay, inferred by curator [GTRD, KEGG_via_DoRothEA, TRRUST]; PMID 29087512, 27899662, 27924024, 20953353
- CCL21 (C-C motif chemokine ligand 21): inferred by curator [KEGG_via_DoRothEA, TRRUST]; PMID 29087512, 27899662, 20953353
- CD14 (CD14 molecule): inferred by curator [TRED]; PMID 17202159
- CD40 (CD40 molecule): chromatin immunoprecipitation assay, inferred by curator [GTRD, ReMap, TRED, TRRUST]; PMID 11027342, 29126285, 27924024, 17202159, 29087512
- CDKN1A (cyclin dependent kinase inhibitor 1A): chromatin immunoprecipitation assay, inferred by curator [GTRD, TRED]; PMID 27924024, 17202159
- ITGAM (integrin subunit alpha M): chromatin immunoprecipitation assay, inferred by curator [GTRD, TRED]; PMID 27924024, 17202159
- PIGR (polymeric immunoglobulin receptor): inferred by curator [TRED, TRRUST]; PMID 17202159, 15265917, 29087512
- RELB (RELB proto-oncogene, NF-kB subunit): chromatin immunoprecipitation assay, inferred by curator [GTRD, ReMap, TRED]; PMID 29126285, 27924024, 17202159
- SELE (selectin E): inferred by curator [TRED]; PMID 17202159
